# Pellagra

Organism: Homo sapiens
Source: Harmonizome dataset DISEASES Text-mining Gene-Disease Association Evidence Scores 2025
Set type: disease
Association: gene-disease associations from automated text-mining of biomedical literature
Measurement: association by text-mining

Genes (156):
SLC6A19, NMRK1, HCAR2, NAPRT, QPRT, NMNAT1, BST1, NAMPT, ACMSD, NNMT, NMNAT3, NMNAT2, KYNU, SLC12A8, TDO2, CLTRN, SARM1, HAAO, SIRT1, CD38, IDO1, NADK, NMRK2, IDO2, PARP1,
SIRT3, NAXD, AOX1, HCAR3, SST, NADK2, NAXE, SIRT5, SIRT2, SIRT4, SLC22A13, IGSF9, NADSYN1, SLC5A6, SLC5A8, GCG, KMO, ALB, PPY, SIRT7, SIRT6, INS, TKTL2, TKTL1, TKT,
ACE2, SLC19A3, PARP2, PPARGC1A, CHGA, PDXP, SLC19A2, GSR, PDXK, GAST, IRAK1, SLC25A51, PNP, BTD, NT5E, SLC29A4, POMC, SLC6A20, MTOR, MTR, LEAP2, IL1B, SSTR5, SLC15A1, VIP,
TCN1, TAC1, CLDN15, SLC29A2, IL6, TNF, SLC52A1, SLC39A13, MAOB, IFNG, ADK, ATP12A, SSTR1, ATP4A, MAOA, GPX7, GPX3, SLC7A8, PGD, AADAT, IL10, GPX6, SCT, GPX5, GPX8,
KNG1, GPX2, UBE4B, BHMT, SLC7A5, SLC23A2, SSTR2, ALAS2, TP53, GAPDH, MEN1, PTH, GDPGP1, PNPO, SLC3A2, IFNA1, MLN, SLC39A10, GPT, TGFB1, TPH1, SLC6A17, SLC39A4, ALAS1, FOXO1,
SLC16A10, SLC29A1, ARPC1B, NTS, PDXDC1, GPR142, AHR, AWAT1, G6PD, DXO, PPARG, NNT, CD4, CBLIF, CTSA, SYP, SLC1A5, H6PD, AGT, OXER1, TPK1, PTGER4, SLC52A2, RFK, IFNA16,
CXCL8, IFNA8, IFNA10, IFNA7, IFNA21, IFNA14
